# positive regulation of response to food

Organism: Canis lupus familiaris
Source: Gene Ontology annotations
Aspect: biological process
Evidence codes: ISS sequence or structural similarity

Any process that activates, maintains, or increases the rate of a response to a food stimulus.

Genes annotated directly (1):
- GHRL (ghrelin and obestatin prepropeptide): involved in, ISS

Further genes annotated to more specific terms (1):
- AGRP (agouti related neuropeptide)

Identifier: GO:0032097
Synonyms: up regulation of response to food; up-regulation of response to food; upregulation of response to food
Parent terms: is a regulation of response to food; is a positive regulation of response to nutrient levels
Regulates: positively regulates response to food
Child terms with annotated genes: positive regulation of appetite (2)
